Organism: Homo sapiens
Source: KEA3, ARCHS4.coexp library
Content: genes co-expressed with the kinase across public RNA-seq samples

Co-expressed genes (300):
ABL1, ACTN1, ADAM33, ADAMTS12, ADAMTS2, ADAMTS7, ADAMTSL1, ADCY6, ADD1, ADGRA2, AEBP1, AFAP1, ALDH1L2, AMOTL2, ANGPTL2, ANKRD52, ANTXR1, ANXA6, APP, ARHGAP23, ARHGEF17, ARHGEF25, ATN1, ATP2A2, ATP2B4,
B4GALT2, BACE1, BCAR1, BCL2L2, BDKRB2, BGN, BMP1, BOK, C1QTNF1, C1R, C1S, CALD1, CALU, CAVIN1, CCDC80, CCN2, CD151, CD248, CD81, CD99L2, CDC42BPB, CDH11, CEMIP, CERCAM, CHPF,
CHPF2, CHST3, CKAP4, CLIC4, CLIP3, CLMP, CLSTN1, CNOT12, CNTNAP1, COL12A1, COL15A1, COL16A1, COL18A1, COL1A1, COL1A2, COL3A1, COL4A2, COL5A1, COL5A2, COL6A1, COL6A2, COL6A3, COPZ2, CORO2B, CPXM2,
CREB3L1, CRIM1, CRTAP, CTIF, CUL7, CYB5R3, CYBRD1, CYTH3, DAB2IP, DCN, DCTN1, DDR2, DKK3, DLC1, DNAJB2, DOCK1, DVL3, ECE1, ECM1, ECM2, EFEMP2, EHD2, EMILIN1, EPAS1, EPHX1,
EVC, EXT1, FBLN1, FBLN2, FBLN5, FBN1, FBXL7, FERMT2, FGFR1, FKBP10, FKBP9, FMOD, FN1, FRMD6, FSTL1, GAS6, GLIS2, GPC1, GPR176, GPSM1, GPX8, GREM1, H6PD, HDLBP, HEG1,
HSPB6, IGFBP4, IGFBP5, IGFBP7, IL6ST, ISLR, ITGA11, ITGA7, ITGAV, ITGB1, ITGB5, ITGBL1, JCAD, KANK2, KIF1C, KIRREL1, LAMA2, LAMA4, LAMB1, LAMB2, LAMC1, LARP6, LMO7, LOX, LOXL1,
LOXL2, LPAR1, LRP1, LTBP1, LTBP2, LTBP3, LZTS2, MAP4, MAPRE3, MARVELD1, MAST2, MDGA1, MEGF6, MEGF8, MFAP5, MFGE8, MICAL2, MMP14, MMP2, MPRIP, MRAS, MRC2, MRGPRF, MTSS2, MXRA5,
MXRA7, MXRA8, MYL9, MYO1C, NACC2, NDST1, NDUFA5P6, NEK7, NFATC4, NFE2L1, NFIX, NIBAN2, NID1, NID2, NLGN2, NPIPA1, NRBP2, NT5E, NTN4, NYNRIN, OBSL1, P3H3, PALM2AKAP2, PAMR1, PARVA,
PCDH18, PCDHGB5, PCOLCE, PDGFRB, PDLIM7, PGRMC2, PHLDB1, PIP5K1C, PKD1, PKD2, PKDCC, PLBD2, PLOD1, PLPP3, PLXNA1, PLXNB2, PODN, POFUT2, PRKACA, PRRX1, PRRX2, PTGIS, PTK7, PTPN21, PTPRM,
PXDC1, PXDN, QSOX1, RAB11FIP5, RBFOX2, RCN3, RECK, RHBDF1, RPS6KA2, RRBP1, RTL8C, RTN4, RUSC2, SASH1, SCARF2, SEC61A1, SELENON, SEPTIN10, SEPTIN11, SERPINH1, SH3BP4, SH3D19, SH3PXD2A, SHC1, SKI,
SLC12A4, SLC2A10, SLIT3, SMPD1, SMTN, SNX33, SORBS3, SPAG8, SPARC, SPOCK1, SPTAN1, SPTBN1, SRPX, SSC5D, STC2, SULF1, SYDE1, SYNPO, TAGLN, TEAD1, TEAD3, TEF, TGFB1I1, THBS1, THBS2,
THBS3, THY1, TIMP2, TMEM184B, TNS1, TNS2, TOM1L2, TPM2, TPM4, TRAM2, TRIO, TSPAN9, TWIST2, TWSG1, VASN, VAT1, VEGFC, WNT5B, ZBTB4, ZBTB47, ZC3H7B, ZCCHC24, ZDHHC8, ZNF358, ZNF469

Kinase: NPR2 (natriuretic peptide receptor 2)
